Organism: Sus scrofa
Source: Gene Ontology annotations
Aspect: biological process
Evidence codes: IBA biological aspect of ancestor

Genes annotated directly (2):
- PNLDC1 (PARN like ribonuclease domain containing exonuclease 1): involved in, IBA
- PARN (poly(A)-specific ribonuclease): involved in, IBA

GO term: priRNA 3'-end processing
The process of forming the mature 3' end of a priRNA molecule.
Identifier: GO:1990431
Synonyms: primal small RNA 3'-end processing; priRNA 3' end processing
Parent terms: is a regulatory ncRNA 3'-end processing
